CEP170B (Homo sapiens): relations recorded in curated interaction databases

CEP170B interacts with ACTR1A (BioGRID) [PMID 34079125]; AP2B1 (BioGRID) [PMID 34079125]; ARHGEF2 (BioGRID) [PMID 29089450]; BICD1 (BioGRID) [PMID 28718761]; BICD2 (BioGRID) [PMID 28718761]; BMI1 (IntAct/BioGRID) [PMID 34316702]; BRPF3 (BioGRID) [PMID 31753913]; CAMSAP2 (BioGRID) [PMID 34079125]; CARM1 (IntAct/BioGRID) [PMID 28514442]; CEP128 (IntAct/BioGRID) [PMID 26638075]; CEP135 (BioGRID) [PMID 34079125]; CEP170 (IntAct/BioGRID) [PMID 26186194, 26638075, 28514442]; CEP170P1 (BioGRID) [PMID 33961781]; CNTRL (IntAct/BioGRID) [PMID 26638075]; DCTN1 (IntAct/BioGRID) [PMID 26638075, 34079125]; DEFA5 (IntAct/BioGRID) [PMID 28514442, 33961781]; DYNLL2 (BioGRID) [PMID 33961781]; ECPAS (BioGRID) [PMID 20682791]; EGLN3 (BioGRID) [PMID 26972000]; ESR1 (IntAct/BioGRID) [PMID 31527615]; ESR2 (BioGRID) [PMID 29509190]; FBXW7 (BioGRID) [PMID 33658012]; FGFR3 (IntAct) [PMID 32814053]; FKBP1A (IntAct) [PMID 32814053]; GOLGA1 (BioGRID) [PMID 34079125].
CEP170B interacts with GSK3A (BioGRID) [PMID 36779422]; GSK3B (BioGRID) [PMID 36779422]; HNRNPL (BioGRID) [PMID 28611215]; HRAS (IntAct) [PMID 32814053]; HSPA2 (IntAct) [PMID 32814053]; INSYN1 (BioGRID) [PMID 33961781]; KIF2A (IntAct/BioGRID) [PMID 26496610, 34079125]; KIF2B (IntAct/BioGRID) [PMID 28514442, 33961781]; LCA5 (IntAct/BioGRID) [PMID 26638075]; MAPRE1 (BioGRID) [PMID 34079125]; MAPRE3 (BioGRID) [PMID 34079125]; NDC80 (BioGRID) [PMID 34079125]; NIN (BioGRID) [PMID 28718761]; NINL (IntAct/BioGRID) [PMID 26638075]; NTAQ1 (IntAct/BioGRID) [PMID 32296183]; OFD1 (IntAct/BioGRID) [PMID 26638075]; PALS1 (IntAct) [PMID 33845483]; PCGF6 (BioGRID) [PMID 26186194]; PCM1 (BioGRID) [PMID 34079125]; PELI2 (BioGRID) [PMID 34674267]; PEX14 (BioGRID) [PMID 34079125]; PNMA2 (BioGRID) [PMID 33961781]; PRKAA2 (IntAct/BioGRID) [PMID 20562859]; RET (BioGRID) [PMID 34079125]; RPGRIP1L (IntAct/BioGRID) [PMID 26638075].
CEP170B interacts with S100P (BioGRID) [PMID 33961781]; SARS1 (IntAct) [PMID 32814053]; SCRIB (BioGRID) [PMID 33961781]; SFN (IntAct/BioGRID) [PMID 36931259]; SLMAP (IntAct/BioGRID) [PMID 24255178]; SYNE3 (BioGRID) [PMID 34079125]; TOP3B (BioGRID) [PMID 35748872]; TRIM36 (BioGRID) [PMID 34079125]; TRIM37 (BioGRID) [PMID 32908313]; TRIP13 (IntAct/BioGRID) [PMID 32296183]; TUBA1A (IntAct) [PMID 27291054]; TUBB3 (IntAct) [PMID 27291054]; TUBB4B (BioGRID) [PMID 35271311]; TYK2 (IntAct/BioGRID) [PMID 25852190]; VASP (BioGRID) [PMID 34079125]; VPS33B (BioGRID) [PMID 29778605]; YWHAB (IntAct/BioGRID) [PMID 24255178, 35271311, 36931259]; YWHAE (IntAct/BioGRID) [PMID 35271311, 36931259]; YWHAG (IntAct/BioGRID) [PMID 35271311, 36931259]; YWHAH (IntAct/BioGRID) [PMID 35271311, 36931259]; YWHAQ (IntAct/BioGRID) [PMID 36931259]; YWHAZ (IntAct/BioGRID) [PMID 35271311, 36931259]; ZYX (BioGRID) [PMID 34079125].